Organism: Homo sapiens
Source: MSigDB 2026.2.Hs, GO biological process

Members (34):
ARHGAP4, BCL11A, CDH1, CDKL3, DCC, DIP2B, EFNB3, EPHA7, FGF13, GDI1, KIAA0319, LRP4, MAG, MAP2, MCF2, MT3, PTEN, PTPRS, RGMA, RNF6, RTN4, RTN4R, RUFY3, SEMA3G, SEMA5A,
SEMA6C, SEMA6D, SLIT1, SPP1, THY1, TRAK2, TRIM46, ULK1, ULK2

Set: GOBP_NEGATIVE_REGULATION_OF_AXONOGENESIS
negative regulation of axonogenesis
Exact source: GO:0050771
